# glycosyltransferase activity

Organism: Homo sapiens
Source: Gene Ontology annotations
Aspect: molecular function
Evidence codes: IBA biological aspect of ancestor; IDA direct assay; IEA electronic annotation; TAS traceable author statement

Catalysis of the transfer of a glycosyl group from one compound (donor) to another (acceptor).

Genes annotated directly (5):
- PGAP4 (post-GPI attachment to proteins GalNAc transferase 4): enables, IDA PMID:29374258; IEA; IBA
- EXT2 (exostosin glycosyltransferase 2): enables, IDA PMID:12907669; IEA; IBA
- EXTL3 (exostosin like glycosyltransferase 3): enables, IDA PMID:28132690; IDA PMID:28148688; IEA; IBA
- LARGE1 (LARGE xylosyl- and glucuronyltransferase 1): enables, TAS PMID:9892679; IEA
- B3GLCT (beta 3-glucosyltransferase): enables, TAS; IEA

Genes annotated directly: enables, IEA (50):
- XXYLT1 (xyloside xylosyltransferase 1)
- QTMAN (queuosine-tRNA mannosyltransferase)
- XYLT1 (xylosyltransferase 1)
- ALG12 (ALG12 alpha-1,6-mannosyltransferase)
- POMGNT2 (protein O-linked mannose N-acetylglucosaminyltransferase 2 (beta 1,4-))
- C1GALT1 (core 1 synthase, glycoprotein-N-acetylgalactosamine 3-beta-galactosyltransferase 1)
- XYLT2 (xylosyltransferase 2)
- GCNT2 (glucosaminyl (N-acetyl) transferase 2 (I blood group))
- EXT1 (exostosin glycosyltransferase 1)
- MGAT5 (alpha-1,6-mannosylglycoprotein 6-beta-N-acetylglucosaminyltransferase)
- PIGZ (phosphatidylinositol glycan anchor biosynthesis class Z (Gwada blood group))
- LARGE2 (LARGE xylosyl- and glucuronyltransferase 2)
- GYG1 (glycogenin 1)
- MGAT4A (alpha-1,3-mannosyl-glycoprotein 4-beta-N-acetylglucosaminyltransferase A)
- TYMP (thymidine phosphorylase)
- MGAT4B (alpha-1,3-mannosyl-glycoprotein 4-beta-N-acetylglucosaminyltransferase B)
- PIGA (phosphatidylinositol glycan anchor biosynthesis class A)
- MFNG (MFNG O-fucosylpeptide 3-beta-N-acetylglucosaminyltransferase)
- UGCG (UDP-glucose ceramide glucosyltransferase)
- GCNT4 (glucosaminyl (N-acetyl) transferase 4)
- GCNT7 (glucosaminyl (N-acetyl) transferase family member 7)
- LFNG (LFNG O-fucosylpeptide 3-beta-N-acetylglucosaminyltransferase)
- EOGT (EGF domain specific O-linked N-acetylglucosamine transferase)
- ALG2 (ALG2 alpha-1,3/1,6-mannosyltransferase)
- RFNG (RFNG O-fucosylpeptide 3-beta-N-acetylglucosaminyltransferase)
- GXYLT2 (glucoside xylosyltransferase 2)
- ALG1 (ALG1 chitobiosyldiphosphodolichol beta-mannosyltransferase)
- B4GALT2 (beta-1,4-galactosyltransferase 2)
- B4GALT3 (beta-1,4-galactosyltransferase 3)
- CHPF (chondroitin polymerizing factor)
- EXTL1 (exostosin like glycosyltransferase 1)
- B4GALT5 (beta-1,4-galactosyltransferase 5)
- OGT (O-linked N-acetylglucosamine (GlcNAc) transferase)
- ALG11 (ALG11 alpha-1,2-mannosyltransferase)
- GLT8D2 (glycosyltransferase 8 domain containing 2)
- EXTL2 (exostosin like glycosyltransferase 2)
- B4GALT4 (beta-1,4-galactosyltransferase 4)
- PIGB (phosphatidylinositol glycan anchor biosynthesis class B)
- B4GALT6 (beta-1,4-galactosyltransferase 6)
- CHSY1 (chondroitin sulfate synthase 1)
- GLT1D1 (glycosyltransferase 1 domain containing 1)
- B4GALT1 (beta-1,4-galactosyltransferase 1)
- B4GALT7 (beta-1,4-galactosyltransferase 7)
- GCNT3 (glucosaminyl (N-acetyl) transferase 3, mucin type)
- ALG9 (ALG9 alpha-1,2-mannosyltransferase)
- GYG2 (glycogenin 2)
- GLT8D1 (glycosyltransferase 8 domain containing 1)
- ALG1L2 (ALG1 chitobiosyldiphosphodolichol beta-mannosyltransferase like 2)
- GCNT1 (glucosaminyl (N-acetyl) transferase 1)
- GXYLT1 (glucoside xylosyltransferase 1)

Genes annotated directly: enables, IBA (6):
- B3GNT5 (UDP-GlcNAc:betaGal beta-1,3-N-acetylglucosaminyltransferase 5)
- GLT6D1 (glycosyltransferase 6 domain containing 1)
- MGAT3 (beta-1,4-mannosyl-glycoprotein 4-beta-N-acetylglucosaminyltransferase)
- B3GALT4 (beta-1,3-galactosyltransferase 4)
- B3GALT9 (beta-1,3-galactosyltransferase 9)
- A3GALT2 (alpha 1,3-galactosyltransferase 2)

Shown not to apply (1):
- GALNTL5 (polypeptide N-acetylgalactosaminyltransferase like 5): enables, IDA PMID:24398516

Further genes annotated to more specific terms (204):
A4GALT, A4GNT, ABO, AGL, ALG10, ALG10B, ALG13, ALG3, ALG5, ALG6, ALG8, APRT, ARF4, ART1, ART3, ART4, ART5, B3GALNT1, B3GALNT2, B3GALT1, B3GALT2, B3GALT5, B3GALT6, B3GAT1, B3GAT2,
B3GAT3, B3GNT2, B3GNT3, B3GNT4, B3GNT6, B3GNT7, B3GNT8, B3GNT9, B4GALNT1, B4GALNT2, B4GALNT3, B4GALNT4, B4GAT1, C20orf173, CHPF2, CHSY3, COLGALT1, COLGALT2, CSGALNACT1, CSGALNACT2, DPM1, DPY19L1, DPY19L2, DPY19L2P2, DPY19L3,
DPY19L4, EPM2A, FUT1, FUT2, FUT3, FUT4, FUT5, FUT6, FUT7, FUT8, FUT9, GALNT1, GALNT10, GALNT11, GALNT12, GALNT13, GALNT14, GALNT15, GALNT16, GALNT17, GALNT18, GALNT2, GALNT3, GALNT4, GALNT5,
GALNT6, GALNT7, GALNT8, GALNT9, GALNTL6, GBA1, GBA2, GBE1, GBGT1, GYS1, GYS2, HAS1, HAS2, HAS3, HEXA, HEXB, HPRT1, LACC1, LALBA, MGAT1, MGAT2, MGAT4C, MGAT4D, MGAT5B, MTAP,
NAMPT, NEURL4, OSTC, PARP1, PARP10, PARP11, PARP12, PARP14, PARP15, PARP16, PARP2, PARP3, PARP4, PARP6, PARP8, PARP9, PIGM, PIGP, PIGQ, PIGV, PIGY, PLOD3, PNP, POFUT1, POFUT2,
POFUT3, POFUT4, POGLUT1, POGLUT2, POGLUT3, POMGNT1, POMT1, POMT2, PPAT, PYGB, PYGL, PYGM, QPRT, QTGAL, QTRT1, QTRT2, RPN1, RPN2, RXYLT1, SIRT2, SIRT4, SIRT6, ST3GAL1, ST3GAL2, ST3GAL3,
ST3GAL4, ST3GAL5, ST3GAL6, ST6GAL1, ST6GAL2, ST6GALNAC1, ST6GALNAC2, ST6GALNAC3, ST6GALNAC4, ST6GALNAC5, ST6GALNAC6, ST8SIA1, ST8SIA2, ST8SIA3, ST8SIA4, ST8SIA5, ST8SIA6, STT3A, STT3B, TIPARP, TMEM260, TMTC1, TMTC2, TMTC3, TMTC4,
TNKS, TNKS2, UGGT1, UGGT2, UGT1A1, UGT1A10, UGT1A3, UGT1A4, UGT1A5, UGT1A6, UGT1A7, UGT1A8, UGT1A9, UGT2A1, UGT2A2, UGT2A3, UGT2B10, UGT2B11, UGT2B15, UGT2B17, UGT2B28, UGT2B4, UGT2B7, UGT3A1, UGT3A2,
UGT8, UMPS, UPP1, UPP2

Identifier: GO:0016757
Synonyms: transferase activity, transferring glycosyl groups; transglycosidase activity; transglycosylase activity
Parent terms: is a transferase activity
Child terms with annotated genes: UDP-glycosyltransferase activity (145); sialyltransferase activity (21); hexosyltransferase activity (199); pentosyltransferase activity (51)
